Organism: Arabidopsis thaliana
Source: Gene Ontology annotations
Aspect: biological process
Evidence codes: IDA direct assay; IMP mutant phenotype; NAS non-traceable author statement

Genes annotated directly (14):
- AL6 (alfin-like 6): acts upstream of or within, IMP PMID:23432399
- CAX9 (cation exchanger 9): acts upstream of or within, IDA PMID:18775974
- GLR1.1 (glutamate receptor 1.1): acts upstream of or within, IDA PMID:18625242
- GLR1.4 (glutamate receptor 1.4): acts upstream of or within, IDA PMID:18625242
- NRAMP1 (natural resistance-associated macrophage protein 1): acts upstream of or within, NAS PMID:11500563
- NRAMP2 (NRAMP metal ion transporter 2): acts upstream of or within, NAS PMID:11500563
- NRAMP3 (natural resistance-associated macrophage protein 3): acts upstream of or within, NAS PMID:11500563
- NRAMP4 (natural resistance associated macrophage protein 4): acts upstream of or within, NAS PMID:11500563
- NRAMP5 (NRAMP metal ion transporter family protein): acts upstream of or within, NAS PMID:11500563
- NRAMP6 (NRAMP metal ion transporter 6): acts upstream of or within, NAS PMID:11500563
- OPT3 (oligopeptide transporter): acts upstream of or within, IMP PMID:18083798
- PDF1.5 (plant defensin 1.5): involved in, IMP PMID:34638794
- PDR2 (phosphate deficiency response 2): acts upstream of or within, IMP PMID:16291648
- TIC21 (translocon at inner membrane of chloroplasts 21): acts upstream of or within, IMP PMID:17337631

Further genes annotated to more specific terms (184):
ABCB23, ABCB24, ABCB25, ABCC5, ABCI8, ACA10, ACA11, ACA4, ACA8, AHA10, AT1G09575, AT1G14040, AT1G18910, AT1G20770, AT1G21140, AT1G25520, AT1G29020, AT1G51610, AT1G53210, AT1G57610, AT1G64150, AT1G68650, AT1G74770, AT1G76800, AT1G78310,
AT2G04620, AT2G23790, AT2G34020, AT2G34030, AT3G12030, AT3G12100, AT3G25190, AT3G28710, AT3G28715, AT3G42050, AT3G43630, AT3G43660, AT3G58730, AT4G11730, AT4G13590, AT4G24330, AT4G27850, AT4G31040, AT4G31200, AT4G32060, AT4G36820, AT5G06660, AT5G09830, AT5G36290, AT5G42610,
AT5G49945, AT5G66650, ATGLR1.2, BHLH100, BHLH101, bHLH104, bHLH11, bHLH115, bHLH121, bHLH34, bHLH38, bHLH39, BTS, CAX1, CAX2, CAX3, CAX4, CAX5, CAX6, CCH, CCS, cemA, CHX20, CIPK25, CNBT1,
CNGC1, CNGC10, CNGC11, CNGC12, CNGC13, CNGC14, CNGC15, CNGC16, CNGC17, CNGC18, CNGC19, CNGC3, CNGC4, CNGC5, CNGC6, CNGC7, CNGC8, CNGC9, CRY1, CRY2, DND1, ECA1, ECA2, ECA3, ECA4,
EIN2, FER1, FER2, FER3, FER4, FH, FRD3, FRO1, FRO2, FRO3, FRO4, FRO5, FRO6, FRO7, FRO8, GLR1.3, GLR2, GLR2.1, GLR2.2, GLR2.3, GLR2.4, GLR2.5, GLR2.6, GLR2.7, GLR2.8,
GLR2.9, GLR3.3, GLR3.4, GLR3.5, GLR3.6, GLR5, GLUR2, GRXS17, HA1, HA11, HA2, HA3, HA4, HA5, HA6, HA7, HA8, HA9, HMA1, HMA2, HMA4, IAR1, ILR3, IREG2, IREG3,
IRT1, ISU1, ISU2, ISU3, KCO1, MT2A, MT3, MTP11, NEET, NHX1, NHX2, NHX3, NHX4, NHX5, NHX6, NHX8, PAT2, PHYB, PYE, SOS1, SOS3, SPL7, TDT, TIL, TMN7,
VAB1, VAB2, VAB3, VHA-A1, VHA-A2, VHA-A3, VIT1, ZAT, ZIF1

GO term: intracellular monoatomic cation homeostasis
A homeostatic process involved in the maintenance of a steady state level of monoatomic cations within a cell. Monatomic cations (also called simple cations) are cations consisting of exactly one atom.
Identifier: GO:0030003
Synonyms: cellular monoatomic cation homeostasis
Parent terms: is a intracellular monoatomic ion homeostasis; is a monoatomic cation homeostasis
Child terms with annotated genes: intracellular calcium ion homeostasis (79); intracellular copper ion homeostasis (7); intracellular iron ion homeostasis (55); intracellular zinc ion homeostasis (12); intracellular sodium ion homeostasis (3); intracellular potassium ion homeostasis (7); intracellular manganese ion homeostasis (16); regulation of intracellular pH (35)
